microRNA set: AP2A1
Species: Homo sapiens
Database: miEAA, miRTarBase mature

microRNAs (7):
- hsa-miR-30b-5p
- hsa-miR-324-3p
- hsa-miR-221-3p
- hsa-miR-34a-5p
- hsa-miR-103a-3p
- hsa-miR-16-5p
- hsa-miR-30a-5p
